Organism: Homo sapiens
Source: Harmonizome dataset HPO Gene-Disease Associations
Set type: phenotype
Association: gene-phenotype associations by mapping disease genes to disease phenotypes
Measurement: association by data aggregation

Genes (29):
IGHM, KRT16, PIK3R1, KLLN, HRAS, IKBKG, LRRC8A, SDHB, DOCK8, CD79B, CD79A, CXCR4, STK4, KRT9, SDHC, TMC6, PTEN, IGLL1, ECM1, BLNK, SDHD, POLH, TCF3, KRT1, PORCN,
PIK3CA, FCN3, AKT1, TMC8

Set: verrucae
Warts, benign growths on the skin or mucous membranes that cause cosmetic problems as well as pain and discomfort. Warts most often occur on the hands, feet, and genital areas. (Human Phenotype Ontology, HP_0200043)
Link: http://compbio.charite.de/hpoweb/showterm?id=HP:0200043
